# negative regulation of MAPK cascade

Organism: Sus scrofa
Source: Gene Ontology annotations
Aspect: biological process
Evidence codes: IBA biological aspect of ancestor; IEA electronic annotation; ISS sequence or structural similarity

Any process that stops, prevents, or reduces the frequency, rate or extent of signal transduction mediated by the MAPKKK cascade.

Genes annotated directly (2):
- IGF1R (insulin like growth factor 1 receptor): involved in, ISS
- PPEF2 (protein phosphatase with EF-hand domain 2): involved in, IBA; IEA

Genes annotated directly: involved in, IBA (11):
- DUSP4 (dual specificity phosphatase 4)
- PP2D1 (protein phosphatase 2C like domain containing 1)
- DUSP29 (dual specificity phosphatase 29)
- DUSP5 (dual specificity phosphatase 5)
- DUSP8 (dual specificity phosphatase 8)
- DUSP2 (dual specificity phosphatase 2)
- DUSP13B (dual specificity phosphatase 13B)
- DUSP16 (dual specificity phosphatase 16)
- STYXL2 (serine/threonine/tyrosine interacting like 2)
- DUSP26 (dual specificity phosphatase 26)
- PEBP1 (phosphatidylethanolamine binding protein 1)

Genes annotated directly: involved in, IEA (18):
- APOE (apolipoprotein E)
- CAV3 (caveolin 3)
- CBLC (Cbl proto-oncogene C)
- CDK12 (cyclin dependent kinase 12)
- DAB2IP (DAB2 interacting protein)
- DUSP1 (dual specificity phosphatase 1)
- DUSP3 (dual specificity phosphatase 3)
- DUSP6 (dual specificity phosphatase 6)
- GBA1 (glucosylceramidase beta 1)
- LAX1 (lymphocyte transmembrane adaptor 1)
- PIK3R2 (phosphoinositide-3-kinase regulatory subunit 2)
- PSMD10 (proteasome 26S subunit, non-ATPase 10)
- SH2B3 (SH2B adaptor protein 3)
- SMPD1 (sphingomyelin phosphodiesterase 1)
- SPRED1 (sprouty related EVH1 domain containing 1)
- SPRY3 (sprouty RTK signaling antagonist 3)
- TRIB1 (tribbles pseudokinase 1)
- UCHL1 (ubiquitin C-terminal hydrolase L1)

Further genes annotated to more specific terms (47):
- EPHB2 (EPH receptor B2)
- NCOR1 (nuclear receptor corepressor 1)
- EPHA4 (EPH receptor A4)
- RGS2 (regulator of G protein signaling 2)
- TREM2 (triggering receptor expressed on myeloid cells 2)
- RANBP9 (RAN binding protein 9)
- DSG3 (desmoglein 3)
- SEMA6A (semaphorin 6A)
- SMAD4 (SMAD family member 4)
- PTPRR (protein tyrosine phosphatase receptor type R)
- GBP1 (guanylate binding protein 1)
- ATF3 (activating transcription factor 3)
- NLRP6 (NLR family pyrin domain containing 6)
- DACT1 (dishevelled binding antagonist of beta catenin 1)
- ADIPOQ (adiponectin, C1Q and collagen domain containing)
- PTPRC (protein tyrosine phosphatase receptor type C)
- MEN1 (menin 1)
- F2RL1 (F2R like trypsin receptor 1)
- PHB1 (prohibitin 1)
- SPRED2 (sprouty related EVH1 domain containing 2)
- HDAC3 (histone deacetylase 3)
- EZR (ezrin)
- PTPN2 (protein tyrosine phosphatase non-receptor type 2)
- FOXM1 (forkhead box M1)
- SPRY2 (sprouty RTK signaling antagonist 2)
- POC1A (POC1 centriolar protein A)
- FOXO1 (forkhead box O1)
- PTPN22 (protein tyrosine phosphatase non-receptor type 22)
- CYLD (CYLD lysine 63 deubiquitinase)
- SPRY1 (sprouty RTK signaling antagonist 1)
- KLHL31 (kelch like family member 31)
- FKTN (fukutin)
- MYC (MYC proto-oncogene, bHLH transcription factor)
- GPER1 (G protein-coupled estrogen receptor 1)
- EMILIN1 (elastin microfibril interfacer 1)
- PTPN1 (protein tyrosine phosphatase non-receptor type 1)
- AIDA (axin interactor, dorsalization associated)
- PPIA (peptidylprolyl isomerase A)
- GPS2 (G protein pathway suppressor 2)
- TNIP1 (TNFAIP3 interacting protein 1)
- PSCA (prostate stem cell antigen)
- SPRED3 (sprouty related EVH1 domain containing 3)
- DUSP10 (dual specificity phosphatase 10)
- TLR4 (toll like receptor 4)
- LOC102165807 (E3 ubiquitin-protein ligase Itchy homolog)
- DUSP9 (dual specificity phosphatase 9)
- TAOK3 (TAO kinase 3)

Identifier: GO:0043409
Synonyms: down regulation of MAPK cascade; down regulation of MAPKKK cascade; down-regulation of MAPK cascade; down-regulation of MAPKKK cascade; downregulation of MAPK cascade; downregulation of MAPKKK cascade
Parent terms: is a regulation of MAPK cascade; is a negative regulation of intracellular signal transduction
Regulates: negatively regulates MAPK cascade
Child terms with annotated genes: negative regulation of stress-activated MAPK cascade (4); negative regulation of MAP kinase activity (1); negative regulation of JNK cascade (16); negative regulation of ERK1 and ERK2 cascade (35); negative regulation of p38MAPK cascade (7)
